# peptidyl-tyrosine sulfation (GO:0006478)

Organism: Homo sapiens
Source: miEAA, GO Annotations indirect mature

microRNAs (28):
hsa-miR-1226-5p, hsa-miR-124-3p, hsa-miR-148a-5p, hsa-miR-1914-3p, hsa-miR-302a-5p, hsa-miR-3184-5p, hsa-miR-423-5p, hsa-miR-4438, hsa-miR-484, hsa-miR-5089-5p, hsa-miR-5194, hsa-miR-526b-5p, hsa-miR-5584-3p, hsa-miR-593-3p, hsa-miR-615-3p, hsa-miR-619-5p, hsa-miR-6504-3p, hsa-miR-6506-5p, hsa-miR-6734-5p, hsa-miR-6738-5p, hsa-miR-6783-5p, hsa-miR-6807-5p, hsa-miR-6818-3p, hsa-miR-6834-5p, hsa-miR-6895-3p,
hsa-miR-7151-3p, hsa-miR-941, hsa-miR-98-5p
